Factor: GLI1 (GLI family zinc finger 1)
Species: Homo sapiens
Database: GTRD 20.06
Method: at least one ChIP-seq meta-cluster of the factor in the promoter, -1000 to +100 bp from the transcription start site

Bound genes (733):
ABCC8, ABCE1P1, ABCG1, AC003043.1, AC005606.1, AC005920.3, AC008033.3, AC008735.4, AC009229.2, AC011456.1, AC011503.2, AC012065.1, AC016027.3, AC016831.1, AC017104.1, AC018730.1, AC020908.3, AC020915.1, AC023034.1, AC023051.1, AC026523.1, AC068898.2, AC068987.3, AC079793.1, AC090229.1,
AC090517.2, AC093821.1, AC096992.2, AC103794.1, AC105105.4, AC105275.2, AC112503.2, AC113615.1, AC120114.2, AC243960.3, ACE, ACKR2, ACLY, ACP2, ACSS2, ACTN4, ADAM22, ADAMTS16-AS1, ADCY7, ADGRG4, AEN, AF287957.1, AFP, AGBL5, AGBL5-AS1,
AGR2, AHCY, AKAP8L, AKAP9, AKT2, AKTIP, AL021026.1, AL121890.5, AL133268.2, AL133346.1, AL136141.1, AL157414.1, AL158207.2, AL162258.2, AL355376.1, AL356488.2, AL359378.1, AL583722.3, AL589739.1, AL589986.1, ALDH1A2, ALOX12P2, AMFR, AMIGO2, AMN1,
AMPD3, AMPH, ANXA11, AP000997.2, AP006333.2, APOA4, ARB2A, ARHGEF1, ARHGEF10, ARRB1, ARTN, ASAP3, ASNS, ATAD2, ATF7, ATF7IP, ATM, ATOSA, ATP10B, ATP11B, ATP2B1, ATP6V0C, AVIL, B3GNT7, BANK1,
BANP, BCL2L14, BCL2L15, BDP1, BICDL2, BIRC2, BLM, BMERB1, BPTF, BRWD1, BUD31, C18orf15, C19orf47, C19orf67, C1S, C2CD2, CA5B, CACNA1A, CACNA1D, CADM4, CALCOCO2, CANX, CAPS, CARS2, CASP8,
CBARP, CC2D1B, CCDC141, CCDC192, CCHCR1, CCL19, CD200R1L, CD81, CDC123, CDC16, CDC42, CDC42BPA, CDH1, CDIPT, CELF1, CENPK, CEP164, CEP85L, CES2, CFAP221, CFB, CHERP, CHRM3-AS2, CLDN34, CLN8,
CMC4, CNOT8, CNPY1, CNTN2, CNTNAP5, COG5, COL14A1, COL4A1, COPS5, CPA1, CPEB1, CPLANE1, CPT1A, CRIM1, CROT, CRX, CSF2RBP1, CTBP2, CYP3A43, DCAF17, DCAKD, DCN, DDR1, DDX11, DDX56,
DEGS1, DGAT1, DHTKD1, DIO2, DLEC1, DMXL2, DNM1L, DPH2, DTNBP1, DUT, DVL2, DYNC1LI2, EBNA1BP2, EDDM3A, EDEM3, EFR3B, EHBP1L1, EHF, EIF2AK1, EIF4A1, EIF4A2, ELP5, EML2, EML6, ENSG00000154874,
ENSG00000179362, ENSG00000183911, ENSG00000186047, ENSG00000197099, ENSG00000213131, ENSG00000213594, ENSG00000214900, ENSG00000218676, ENSG00000221857, ENSG00000223313, ENSG00000223890, ENSG00000224001, ENSG00000224637, ENSG00000224856, ENSG00000225302, ENSG00000225741, ENSG00000226119, ENSG00000226664, ENSG00000227028, ENSG00000228275, ENSG00000228507, ENSG00000228532, ENSG00000228901, ENSG00000228976, ENSG00000230104,
ENSG00000230438, ENSG00000230546, ENSG00000231699, ENSG00000232832, ENSG00000232834, ENSG00000233010, ENSG00000233703, ENSG00000233782, ENSG00000235182, ENSG00000235280, ENSG00000235720, ENSG00000236258, ENSG00000238220, ENSG00000240063, ENSG00000240535, ENSG00000242307, ENSG00000242324, ENSG00000242529, ENSG00000242536, ENSG00000242741, ENSG00000243507, ENSG00000244213, ENSG00000244361, ENSG00000246203, ENSG00000248503,
ENSG00000249352, ENSG00000250174, ENSG00000253225, ENSG00000253348, ENSG00000253525, ENSG00000254428, ENSG00000254487, ENSG00000255215, ENSG00000255342, ENSG00000258332, ENSG00000259340, ENSG00000259709, ENSG00000259827, ENSG00000259929, ENSG00000260249, ENSG00000260269, ENSG00000266236, ENSG00000269811, ENSG00000270228, ENSG00000270560, ENSG00000270727, ENSG00000270813, ENSG00000271538, ENSG00000272800, ENSG00000273018,
ENSG00000274541, ENSG00000276067, ENSG00000276530, ENSG00000276828, ENSG00000277498, ENSG00000278217, ENSG00000279238, ENSG00000279476, ENSG00000279878, ENSG00000279933, ENSG00000279992, ENSG00000280105, ENSG00000280364, ENSG00000281523, ENSG00000283529, EPB41L1, EPHB6, EPN2, EPS15L1, ERC2, ERCC1, ERCC5, ESRRA, ETV5-AS1, ETV6,
F13A1, FAM193A, FAM228A, FAXDC2, FBXL12, FEZ2, FGFR1, FLG-AS1, FLNA, FLT1, FNBP1, FOLH1, FSAF1, FXYD1, GABRP, GALK1, GARNL3, GATM, GAU1, GBF1, GCLC, GCLM, GGA2, GGA3, GJC1,
GLRX, GMFB, GNA11, GNRH1, GPBAR1, GPCPD1, GPR82, GPX3, GRAMD1C, GRIN2B, GRIPAP1, GRM5, GSG1L2, HDAC6, HDDC2, HECTD3, HIBCH, HNF1A-AS1, HNRNPA1, HSD17B4, HSH2D, HSPA12A, IFNE, IFT20, IFT46,
IGHMBP2, IGLVV-66, IL36G, IPO7, IPO8P1, IQSEC3, ITGB8, ITIH1, JAML, KANK2, KBTBD4, KCNAB2, KCNB1, KCTD1, KCTD17, KDM1A, KHNYN, KIF6, KLF5, KRIT1, KRT18, KRT82, KRT8P21, KRTAP16-1, KRTAP6-1,
LCN9, LDHAL6B, LDLR, LETMD1, LINC00106, LINC00578, LINC00664, LINC00710, LINC01179, LINC01270, LINC01359, LINC01392, LINC01393, LINC01772, LINC01893, LINC02028, LINC02035, LINC02108, LINC02275, LINC02279, LINC02583, LINC02620, LINC02720, LINC02837, LINC02889,
LMNB1, LNCHR1, LOC100420532, LOC100420944, LOC101927769, LOC102723341, LOC105370169, LOC105371773, LOC105375366, LOC105377438, LOC107984970, LOC124900609, LOC124902826, LOC124903092, LOC124903931, LOH12CR2, LPAR6, LRP8, LRRC30, MAGI2, MALAT1, MAP3K10, MAP3K12, MARCHF11-AS1, MAST2,
MCTP2, MECOM, MED14, MELTF-AS1, METTL21AP1, METTL5P3, MGAT4EP, MIA3, MICALL2, MIR3663HG, MIR3945, MIR4437, MIR5591, MIR8059, MIR8066, MLF2, MLLT3, MMP24OS, MOK, MPP3, MRM2, MRPL21, MRRFP1, MSH2, MT1X,
MTCP1, MTIF3, MTND3P7, MTND4LP10, MTURN, MYOZ3, NADSYN1, NAP1L4, NAPA, NCAM1, NDRG1, NDUFS3, NDUFV3, NGFR-AS1, NIPA2, NLRP2, NMT1, NOP58, NPY5R, NR1H3, NRAS, NRDC, NREP, NSFL1C, NUDT8,
OR10K1, OR10Y1P, OR13K1P, OR4A47, OR7A10, P3H3, P3R3URF, P3R3URF-PIK3R3, PA2G4, PACRG-AS3, PACS1, PALM2, PARP2, PBX1, PDAP1, PEMT, PEPD, PIK3R1, PILRA, PIM2, PKD1L2, PKP3, PLAT, PLB1, PLD2,
PLEKHA7, PLSCR2, PMP22, PODNL1, POGLUT1, POLE4, POLR1A, POU2F3, PPARA, PPIAP68, PPP1R12C, PRC1, PRG3, PRR5L, PSMB3P2, PSMD11, PSMF1, PTPRO, PTPRU, PUS7, PVRIG, QARS1, QNG1, RABGGTB, RB1,
RBFOX1, RBM19, RBM39, RBP1, RDH13, REG4, RETREG1, RFXANK, RHEB, RMDN3, RMND1, RN7SKP14, RN7SL465P, RNA5SP301, RNA5SP326, RNA5SP329, RNA5SP356, RNASET2, RNF217, RNU1-23P, RNU4-2, RNU6-1, RNU6-1301P, RNU6-1305P, RNU6-15P,
RNU6-243P, RNU6-259P, RNU6-314P, RNU6-494P, RNU6-543P, RNU6-769P, RNU6-798P, RNU7-74P, RNVU1-22, RPA3, RPH3AL, RPL17P43, RPL19P2, RPL23AP61, RPL23AP76, RPL28, RPL36P20, RPL7AP15, RPL7L1P8, RPL7P30, RPS15AP31, RPS17P11, RPS29P10, RPS2P6, RPS5,
RSU1, RTF1, RUNX3, RWDD2A, RYR3, S100A13, S100A16, S100A7A, SAMSN1, SART1, SASH1, SATB1, SBNO2, SCARNA2, SCO1, SDCCAG8, SDS, SELENOP, SEMA3C, SEMA5B, SEPTIN7P11, SETD6, SGSM1, SH3D19, SH3GL2,
SIRPD, SKIC3, SLC13A3, SLC16A2, SLC22A17, SLC25A11, SLC35E3, SLC4A5, SLC7A3, SLC7A5-AS1, SMARCA2, SMARCD3, SND1, SNHG17, SNORA11C, SNORA33, SNORA48, SNORA63, SNORA63B, SNORA81, SNORD100, SNORD45A, SNORD45C, SNORD49A, SNRPA1,
SNX25, SOX10, SPATA7, SPG11, SPOCK1, SPRY1, SPTAN1, SPX, SQLE, SQSTM1, SRI, SRSF11, SSUH2, STAP2, STARD13-AS, STAT6, STIMATE, SYP, TAF13, TANC2, TANK, TBC1D28, TBCK, TBL1XR1, TBX4,
TCAF1, TCF4, TCIRG1, TCTN3, TECR, TEMN3-AS1, TFRC, THADA, THNSL2, THUMPD3-AS1, TM7SF3, TMCC3, TMEM259, TMPRSS13, TMPRSS4, TMX4, TNFRSF25, TNK2, TNS1, TNS2, TOP1MT, TOX4, TPRX1, TRAF3IP2-AS1, TRAV34,
TRBV14, TRBV20OR9-2, TRBV30, TREM1, TREML4, TRIM13, TRIM22, TRIM33, TRIM39, TRIM39-RPP21, TRIO, TSC22D1-AS1, TSHZ2, TSPAN18, TSPAN33, TSSC4, TTC7A, TUBB8P6, TUBG1P, TXK, UBAP2L, UBBP4, UBE2C, UBE2F, UBL5,
UBR4, ULK4, UMPS, UNKL, UPP1, UROD, USP25, USP35, WDFY3, WDR4, WEE2-AS1, WHAMM, WT1-AS, XPNPEP1, XPO1, XRN1, XXYLT1, YDJC, YIPF5, Y_RNA, ZBBX, ZBED5, ZDHHC7, ZFAND6, ZFPM2,
ZNF329, ZNF335, ZNF385C, ZNF414, ZNF507, ZNF516, ZNF574, ZNF778
